Organism: Mus musculus
Source: MSigDB 2026.2.Mm, GO biological process

Members (21):
- Nmnat3 (nicotinamide nucleotide adenylyltransferase 3)
- Nadsyn1 (NAD synthetase 1)
- Pnp (purine-nucleoside phosphorylase)
- Naprt (nicotinate phosphoribosyltransferase)
- Afmid (arylformamidase)
- Kmo (kynurenine 3-monooxygenase)
- Nmrk1 (nicotinamide riboside kinase 1)
- Slc25a51 (solute carrier family 25, member 51)
- Kynu (kynureninase)
- Haao (3-hydroxyanthranilate 3,4-dioxygenase)
- G6pdx (glucose-6-phosphate dehydrogenase X-linked)
- Nmrk2 (nicotinamide riboside kinase 2)
- Qprt (quinolinate phosphoribosyltransferase)
- Ido1 (indoleamine 2,3-dioxygenase 1)
- Ido2 (indoleamine 2,3-dioxygenase 2)
- Nmnat1 (nicotinamide nucleotide adenylyltransferase 1)
- Nampt (nicotinamide phosphoribosyltransferase)
- Nadk (NAD kinase)
- Idh2 (isocitrate dehydrogenase 2 (NADP+), mitochondrial)
- Nmnat2 (nicotinamide nucleotide adenylyltransferase 2)
- Aspdh (aspartate dehydrogenase domain containing)

Gene set: GOBP_NICOTINAMIDE_NUCLEOTIDE_BIOSYNTHETIC_PROCESS
nicotinamide nucleotide biosynthetic process
Exact source: GO:0019359
